Organism: Rattus norvegicus
Source: Alliance of Genome Resources disease annotations
Evidence codes: IEA electronic annotation

Associated genes (1):
- Igll1 (immunoglobulin lambda-like polypeptide 1): implicated via orthology, IEA based on IGLL1 (Hsa)

Disease: agammaglobulinemia 2
An agammaglobulinemia that has material basis in homozygous or compound heterozygous mutation in the immunoglobulin lambda-like-1 gene (IGLL1) on chromosome 22q11.
Identifier: DOID:0081135
Synonyms: Agammaglobulinemia 2, Autosomal Recessive; AGAMMAGLOBULINEMIA, AUTOSOMAL RECESSIVE, DUE TO IGLL1 DEFECT; AGM2
Parent terms: is a autosomal recessive disease; is a agammaglobulinemia
